PKNOX1 (PBX/knotted 1 homeobox 1) (part 3 of 4)
Homo sapiens, GTRD 20.06

Method: at least one ChIP-seq meta-cluster of the factor in the promoter, -1000 to +100 bp from the transcription start site

Bound genes, continued:
EBLN3P, TSPAN31, ATP5F1A, KCNQ4, ATG9B, LINC02901, ZNF710, EIF4EBP3, MATCAP1, ENSG00000267261, APPL2, MGAT4A, LILRB3, SP3, OTUD5, MAPRE3, ELF2, ZNF613, SLC41A2, EIF4A2, ZNHIT2, TPMT, HHATL, MPP2, PSKH1,
ENSG00000231933, AC125603.1, ENSG00000282950, DGLUCY, USP54, ENSG00000267383, EPS8L2, ENSG00000248101, TMEM100, SLCO5A1, CD70, DDN, MIR7-3HG, AC006372.2, PITRM1, LRRC28, SLC25A6, PARVG, CDON, BOLL, ARHGAP42, MRPS7, WASF3, CD46, ENSG00000228432,
ELSPBP1, SYNE2, RNA5SP488, RNMT, ENSG00000248909, TRMT61B, RPUSD3, VPS13B, CABIN1, ZC3H13, FBXO5, CIMIP5, ACVR1, LRRC63, HPCAL4, DNMT3A, SOX9-AS1, NR1D1, ZFP3-DT, LOC100288637, NCBP1, IL9R, AAK1, TRIM11, CPSF4,
TPM3P9, ARHGAP45, PLA2G15, AL732292.2, MARCO, C14orf93, VPS9D1, RNU6-1073P, ENSG00000237419, MIR6080, ZSCAN9, ENSG00000253330, TMEM50B, AC126175.2, ZNF652-AS1, C9orf85, PLCG1, ENSG00000235035, RPL21, HCCS-DT, CASP3, CRYM, METTL23, HACD2, XPO5,
CREM, PRKG2-AS1, S100PBP, ENSG00000258592, AC012065.1, MESP1, PHOSPHO2, SEC61G-DT, TADA1, PNPLA7, RNF10, CT75, TXNL1, MOS, H2BC6, NLRP4, CYP46A1, SEPTIN2, MGME1, LOC791091, COX7A2L, DKK3, PRMT9, ODAD4, KCNC3,
ERCC1, SLC25A14, RGPD8, CDC40, ENSG00000233492, HAUS3, ENSG00000279591, TSSK6, CFAP90, ENSG00000188002, FNIP2, ALYREF, ENSG00000259054, RNVU1-15, TMPRSS12, BMS1, ITGB8, MYL3, DLG2, PITX1, CDADC1, AL033379.1, ENSG00000231747, PPP2R2D, AVL9,
CCR3, ENSG00000265758, GCN1, CNPY1, STAP2, ZNF876P, PDK4, MR1, ENSG00000258401, AP001269.4, ENSG00000268975, NMD3, CCDC169-SOHLH2, SCTR, ENSG00000225938, ENSG00000271220, TMEM277P, ENSG00000273217, ENSG00000124224, AC025741.1, DMPK, SGK1, ENSG00000244573, PSMG3-AS1, ENSG00000197099,
NEK8, MELTF, SRD5A3-AS1, DNM2, LINC00670, LOC105372725, F11R, ENSG00000255568, RHOXF1-AS1, AC008676.1, PHF21B, AC008572.1, DIAPH1-AS1, PUM2, RGS3, ENSG00000279775, INCENP, DHRS4-AS1, FAAP100, VPS50, TRIM32, C16orf95, MIR3667HG, SPACA6, ABCB4,
GDF11, SARS2, AC121757.1, MMD, ENSG00000198923, C19orf33, MIR4284, RNU6-805P, TLDC2, ABHD17A, GARIN5A, TLN2, NPIPB8, FAM149B1, NUBP2, ENSG00000244039, VPS11, KYAT1, AF241728.1, TMEM218, TTC21A, TMEM91, CPSF7, CYB5D2, ISY1-RAB43,
CGRRF1, EIF3K, U2AF2, HES4, RPL23A, LARGE1, SNORD15A, AC109597.2, TAMM41, MIR194-2HG, ADCY5, S100A14, TMCC2, RABGAP1L-AS1, LINC01679, ZNF516, SUPT16H, CBR4, KLRD1, ENSG00000231170, ADAM15, HDDC2, EIF1AX, MBOAT7, POLR1F,
GBE1, R3HDM2, NIBAN2, CYB561D1, ENSG00000234142, PLA2G4E-AS1, SMIM29, ILF2, USPL1, ENSG00000261420, RNLS, CHTOP, RNU6-863P, ZFHX3-AS1, CCHCR1, LGI4, ARHGEF3, REST, NUFIP1, SNX8, MRPL27, SNX27, DBH, ENSG00000283563, SNORA60,
RAB3GAP2, AC110285.5, IKZF4, CSNK2A2, ZNF260, ENSG00000215483, CDC26, SCYL1, AL359915.1, MCCC1, ITGA9-AS1, HOXA7, AC017104.3, FEM1B, PRKAR1A, OTULINL, CLSPN, MMAB, ZNF14, TTLL5, BCL10, EGF, MKRN3, CELSR3, MARCHF8,
ENSG00000248161, ZNF280C, CDS1, RN7SL446P, WDR86-AS1, PSMD5, ADGRL2, PHACTR4, TPRG1, B3GNT5, LINC02734, ATP5MC1, SNAPC2, AL355075.3, INO80B-WBP1, EMG1-1, ENSG00000149557, BBIP1, APOBEC3D, PARP3, AL139384.2, HAUS7, MAP4K3, UBE2E1, RPS24P12,
POR, MORN3, MN1, LYPLAL1-DT, AL031665.2, INO80B, ENSG00000181355, GDA, RASSF1, GINS2, ZNF296, RPL36AL, RNU6-927P, LMO7-AS1, ENSG00000249967, MED1, B3GALT1, CEP152, RNASEK-C17orf49, ALG6, LINC00642, UBE2Q2, GPBP1L1, GAB2, LOC124900228,
CASC2, TP53BP1, DHRS3, HACL2, SPEF2, PIGQ, MAP3K4, ENSG00000267750, FAF2, LOC105372988, ENSG00000264920, AC010327.5, ELOVL2-AS1, NOVA1, ENSG00000269095, FBXW2, ALS2, SEMA4B, PITHD1, AL132712.1, CACHD1, AC246785.3, TRIM56, SFMBT2, ZNF711,
JDP2, SLC25A42, SNRNP40, ST8SIA6-AS1, DOK4, ABCG1, SEMA4F, SNHG1, ENSG00000215380, DNAJC18, SCAMP5, THAP1, EXOSC8, HCAR3, ENSG00000279539, CISD3, ENSG00000270607, ASPM, ASB5, C10orf88, SAILR, REPS1, MIR5188, ENSG00000261332, MIR5091,
TAF9B, AOC1, PIK3C3, TARDBPP2, CIRBP, LRP10, ENSG00000255606, SNHG21, RNU6-921P, KCNG3, TBC1D25, DHX9, ENSG00000275625, PROX2, RRAGA, ZNF169, HLA-DRB6, KIF18A, ENSG00000205534, DUSP15, HSPA9, FKBP5, DNAJC25, HGS, AC010335.1,
ARFIP2, AC064801.1, ENSG00000213594, TNK2, GLS, COMMD8, NFKBIE, PICART1, BSDC1, PPP1CC, H2BC21, PCM1, AL021578.1, SLC17A7, LOC730098, ACACA, ENSG00000235945, POLR3B, ENSG00000270775, PSMD13, LINC02518, CDK11A, ENSG00000225098, CCN2, ENSG00000252211,
SOX2, EEF1A1, RNF212, MFSD8, LINC01431, MORC2, H3-3A, MPND, TOR1AIP1, PJA2, LGR5, SPATS2, RPL21P92, FAM161A, NOC4L, ENSG00000272801, IGBP1, ENSG00000268790, SEPTIN10, AC092295.1, HOXB13, NSMF, ENSG00000270989, TMEM184C, SESN3,
HOXA-AS3, CTPS1, NME5, AC090948.2, LRRIQ1, CAMK2N1, NCF2, TBL1X, SNORD43, FOXK2, SLC39A3, GZMA, GALNT18-AS1, GON7, NETO2, AGFG2, TRMT1, ZNF790, ENSG00000259280, RNU6-925P, AC027335.1, ARRDC2, ENSG00000260170, ANKRD10, MC5R,
TREX2, CHURC1, LOC100996660, XRCC3, RPPH1, CCRL2, ENSG00000213904, KCNH2, DNAJB8, ENSG00000246250, NAMPT-AS1, AL732314.4, INTS6-AS1, SNORA61, RNU5E-9P, AK9, ENSG00000257763, ENSG00000279901, ZNF805, BAZ2B, LINC02282, CHMP4C, PPP1R10, SMARCAL1, ZNF398,
ENSG00000235347, USF1, CNN1, RAB14, TMEM106A, SUPT5H, PRDM8, SKA2, CCDC121, SUN2, KATNAL2, BTG1, TGFBI, RPL13AP20, AC009133.4, ZNF366, ENSG00000279086, MED11, BACE1, POLR2F-AS1, AL359636.1, CEP295, AL157937.1, MSH2, ACYP2,
ADHFE1, FASTK, DCTN3, LINC00857, GTF2E1, AL162400.1, AC139149.1, MEF2C, MAP4K1, ENSG00000272869, ANKS3, TBILA, VDAC2, ENSG00000257512, ENSG00000235513, CES1, CHD8, AC026108.1, BARX2, SNORD59A, NPLOC4, NPTN, LAMA4, MRPS25, ENSG00000237436,
OGA, CCZ1, SYCE3, ZNG1B, STAC2, FBXL7, BET1L, TNPO1, RITA1, TMEM187, SHLD2P1, DYNC1I2, ACSBG1, ENSG00000254455, RNU1-36P, AC087392.5, SEC24C, NUDT9, AL365204.2, CRLF3, SLC10A3, ALDOA, MLH1, KRT5, AC008957.3,
CD69, ENSG00000256128, ENSG00000229625, SCYL2, MRPS28, SOCS5, IMMT, NOP53, PLEKHA8, HNRNPL, TIAL1, AC108058.1, ACSS2, MRPS34, CFAP251, AKTIP, ENSG00000231793, PAQR8, KISS1R, TOP3A, RPS2P36, MBD5, OR2V2, ZNF182, ENSG00000228288,
ATF2, ZNF576, ENSG00000158169, ZNF17, ENSG00000255027, DHX35, AC002310.4, MTX1, LGR4, NUDT16L1, STAR, RPP25L, USP32, AC087045.2, CENPU, DYNLT2, AP3S2, AL596094.1, TANK, SETDB1, ENSG00000253720, ENSG00000251516, ENTPD4, TTC9, TUBA3FP,
MIER1, ENSG00000271784, ATP2B2, PWWP2A, EDF1, ENSG00000267179, HPN, LINC02860, NSMCE1-DT, AHCYL2, ABCB8, AC015795.1, ENSG00000253390, NPW, ZNF79, RN7SKP284, RASAL2-AS1, HJURP, LOC124902629, IPO4, MS4A1, C19orf81, MAPK8IP3, LOC400036, GIGYF2,
STX5-DT, HIP1, CLK1, RGS5, ANKRD24, AL450345.1, TMEM68, SLC7A11, MCM10, CD46P1, LOC124902453, AC025280.2, GOT1-DT, SH3BP2, ENSG00000176998, GMFG, SERINC1, RUSC1-AS1, L1CAM, ANAPC10, PIK3R2, PPIE, ENSG00000267422, S100A2, GMNN,
STXBP1, COX6C, NOC3L, ENSG00000254678, AC004895.1, ENSG00000224565, ABHD8, VPS9D1-AS1, COQ5, MEG3, KDM6B, TIMP1, MDM2, PBDC1, OR1AB1P, SARNP, KDM7A, HAND2, LYAR, LINC02105, DLG5, ENSG00000171570, SERTAD3, ZDHHC20P1, COLQ,
ENSG00000258690, ARHGAP11B-DT, STT3A-AS1, MINDY2, FBXW7, GTF2IRD2P1, CCDC144A, EIF2B4, CXCR4, ENSG00000224427, HSD17B12, HLA-DOB, CBLL1, STXBP3, CDV3, ZNF136, DYM, CISTR, UCP2, AC011468.5, SORCS1, PAK4, AC107294.1, REPIN1, MTDH,
ALOX12B, TMEM234, EDC3, GFPT2, ZNF705A, AK2, PPARA, RENBP, ENSG00000224786, SDHAF3, MYL11, RHOBTB3, DENR, SLFN5, GPR157, TP63, NRGN, WSB2, AC005606.2, GSDMC, ENSG00000163156, ENSG00000268173, MOSMO, DHX37, ARFRP1,
CSF3R, AL031848.2, PCDH12, YWHAZ, PLEKHA8P1, HSD17B6, MIR615, ZNF66, SSTR3, ENSG00000205622, AGPS-DT, MSI1, H2AC17, SNORD96A, DNAJB5-DT, CFAP221, TAF7, ENSG00000230593, ICMT, ATP6V1H, LINC01089, C16orf86, CSTF1, NRM, CRTC3,
ENSG00000256464, INKA2, AC104534.1, MYL6, NDUFS5, MAEA, SNORA17A, ENSG00000136315, ZBTB40, IFT74, TMEM126A, ENSG00000197943, ENSG00000256196, AFF3, DENND1A, ENY2, SLC25A37, ENSG00000254537, AL590666.3, RNF14, GPSM3, FBH1, MIR575, RPL17, VPS4A,
LINC02851, DNAJB11, TMEM138, SH2D3C, AC008760.2, USP49, HOXC6, NR2F2-AS1, IFT122, ATP2A2, RFC2, CHD1, MYORG, CCDC88A, ENSG00000258465, TYK2, ENSG00000245750, MAPK7, MRPS18A, AC099343.2, ENSG00000283528, HPS1, ENSG00000277752, ACAD11, LINC00940,
CCDC186, SATB2, OIP5, CRACR2A, TPT1, PLEKHG5, PMPCB, PARL, TRAV36DV7, RNU6-992P, FER1L6-AS1, POP5, DRC10, SRP14, TBC1D13, UBQLN1, MEIS1-AS2, C1orf21-DT, STARD4, RACGAP1, WNT10A, CHN1, ENSG00000272192, ZNF331, PIK3AP1,
SLC26A11, SIX4, CXXC1P1, SUV39H1, ATP5MC3, PPP2R3B, ENTREP1, BUD13, BTF3, MTMR12, EN2, NDUFV2-AS1, ENSG00000158747, LRRC20, ZNF726, BMS1P1, DCTN4, TRIP4, CAPZA2, KMT2E, AKAP5, LENG9, ACAD9, TMEM101, TAPT1,
LOC124900476, TGIF2, ANKRD27, CTNS, OPN3, AF230666.1, RIDA, PROC, ZDHHC20, ANKRD50, ARAF, APOBR, TMEM33, NDFIP2, SPRING1, TTN, HOXB8, RASSF4, C11orf21, ECHDC3, MAGED2, ENSG00000269580, AC019131.1, RNVU1-2, NDUFA11,
CRB1, RAD54L, ENSG00000234872, PSMD12, NUDT21, MTND2P17, SFI1, MIR4999, ENSG00000231802, NCEH1, PODXL2, AC087749.2, ENSG00000261007, CXCR5, RNU6-1160P, LIN52, MIR1265, TSHZ2, EMC3, C3orf52, ZNF587B, MCM7, SLIT3, MRPL2P1, TSEN2,
LINC02338, MRPL15, FXYD3, MCM3, TAF1B, AC007223.1, NRXN1, CERS6, ANGPTL4, AC010504.1, STARD3NL, SH2B1, WDR11-DT, VSIG10L, ENSG00000273537, PCNX4-DT, TMEM59, FOXJ1, MYL4, PRMT7, FDFT1, MUTYH, AC078880.4, RAB39B, ENSG00000243583,
IMPACT, SNORA78, TEN1-CDK3, ZNF682, INHA, SUPV3L1, APMAP, SNAI3, MON1B, GALNT13, DPM2, OSBPL3, CENPE, UPF2, ENSG00000224647, RRN3P4, SSX5, GAN, MIR3678, MYSM1, WDFY3-AS2, ACHE, LOC102723831, CDKN1B, LMAN1L,
KLHL5, TMEM191C, PHF12, ENSG00000280139, LOC124902076, CHCHD10, CASP6, CD68, WDR45B, UBE2W, TNFAIP8, ENSG00000277072, PGRMC2, ATP13A4, LST1, GYPC, ENSG00000232903, ENSG00000262651, TMEM167A, KCNMB2, DNAJB14, ENSG00000248993, GPRC5A, DENND1B, P4HB,
GPSM2, FNBP1, ABHD16A, ERCC2, HEY2, CIAO1, HYI, SNORD58B, ENSG00000260669, STX10, DEGS1, SGK3, ENSG00000253633, ENSG00000280160, SLC26A9, ENSG00000231100, PTPN13, L2HGDH, AP001437.1, LOC105373352, GRAMD4P8, ECT2, POLR2I, QRFP, GPI,
RRAS2, GCNT2, UBE2G1, NDP, UFL1, ADGRL1-AS1, NAP1L3, NUTM2B-AS1, TJP1, MARK3, ENSG00000226659, ORAI3, UBOX5, FDXR, S100A10, NRDC, ABHD10, USP37, IL23R, SLIRP, DHDDS, HARS2, CASP8AP2, MSX2, UTP6,
KIN, KCTD19, UBE3C, AC022966.1, ENSG00000278966, NAT8, SNORA11B, TRIP10, INTS1, DYNLRB1, AC011509.1, TMEM170A, LYZL4, RNF44, TMOD1, SEPTIN7P2, C18orf54, AP1B1, QARS1, HYCC1, C2orf92, MAP2K3, SEC23B, ZNF830, ANKRD46,
SRSF2, DNAJC25-GNG10, SERINC4, RALGDS, TANGO6, UBE2F, ZNF568, ENO1-AS1, IGLV3-27, CENPA, TMED2, NDUFAF2, SAMTOR, PIR, MAP1LC3B, LINC01843, VWA8, EXTL2, SAE1, LRIG2-DT, TOE1, IGHVII-44-2, PDP2, CROCCP2, SSU72L6,
RBMX, CDH18, KIDINS220, TNPO2, KRT8, WBP2NL, ATP6V0C, ZNF92, RHOA, ENSG00000230695, ENSG00000260338, ZFP90, SNX12, AC008897.2, SNHG7, ENSG00000260281, AJUBA, AKAP1, AC068473.5, LIMA1, TIMM23, SERTAD2, ENSG00000255339, MIR548AJ1, ENSG00000223508,
FGF5, GPHN, BUD23, ZNF551, ZNF574, MIR4766, ENSG00000271414, AC010997.3, OXSR1, GPR101, LY6S-AS1, RPL17P2, ENSG00000214161, LOC105371712, TLE1, FBXL16, AIFM1, MRPS30, SYNE1, PHAX, ANKS1B, AC005154.3, DCAF6, ENSG00000151067, NEUROD4,
IQCB1, LINC02317, INPP5K, FOSB, KIF21A, KRT13, KCNAB1, VIPR1, PHRF1, ZBTB4, CX3CL1, MNDA, CREB3L2-AS1, AP1G2, KIZ, KRTAP4-6, YME1L1, EPS15-AS1, RBM25, KIF14, ENSG00000267952, AC026471.4, NARS2, AP001172.1, AARSD1,
PRPH, FKBP8, GZF1, LINC00707, MIR3662, NUF2, ZNF416, FBXL19, PIGH, CHAC1, KHDC4, SCIRT, PPP5D1P, BFSP2, ADAP2, SRBD1, TTLL9, ENSG00000220937, AC004908.2, ZNF732, AC068385.1, CNPY2, ENPP5, CD300A, HYAL3,
MEMO1P4, AC007405.3, ENSG00000219085, PRICKLE4, ENSG00000233396, ENSG00000274075, LETR1, BBOX1, USP6NL, ORMDL1, UBXN6, ENSG00000197912, ENSG00000257052, MTERF4, FCMR, FABP5P5, LOC105374524, ZCCHC24, SNORA37, AC026391.1, ENSG00000242735, PPA2, SLC25A20, ENSG00000238063, AL031773.1,
TECPR1, AARS2, EFTUD2, UTP3, SH2B2, ENSG00000280403, SLC7A6, IDE, MATN2, COMMD3-BMI1, PDPK1, SNORA80D, DDX19A, DNAJC1, SNU13, FAM174C, SLC29A3, POLRMT, TUT7, LCNL1, SPSB3, TRAPPC8, ZFHX4, AC123912.2, OXSM,
GPNMB, TRIM9, GBP2, CCS, SLC4A8, AL672277.1, TXNL4A, ANKRD35, CHST2, INTS12, RALGAPA2, FBXO38, XYLT1, PBX2, SNORA24, PSAP, COPB2-DT, SZT2, ENSG00000227813, ENSG00000241641, GUCA1A, AC245014.1, MISO1, TULP3, ENSG00000227008,
TCF4, KIAA1143, RAF1, NKILA, COX6A1, ENSG00000230731, AC021818.1, PIK3IP1, CFAP119, AC095059.1, ZNF623, NFATC2IP, AC004771.3, PHTF2, AC243773.2, GSTM3, LOC124903372, Metazoa_SRP, TREML4, PRR11, TMCC3, AC019193.3, TUSC3, WASF1, LCMT2,
ERP44, MIR3180-4, IRF7, IL1R1, MTMR11, AKR1D1, ALG8, MAIP1, LCA5L, ING3, NBR1, APOBEC3G, CTNNBL1, MYLK, SEC14L4, TBC1D4, AC012615.5, ZC3H15, GLT8D1, MSTO1, PSMC5, BRI3BP, ARHGAP9, RRAGAP1, TRAJ11,
AC108066.1, HACD3, SCAF11, S100P, AC144450.1, ENSG00000258924, TMEM167B, ARHGEF38, METTL13, TTLL3, ATM, DCXR-DT, TRPM3, SERAC1, AC025280.1, VPS37A, ENSG00000280607, MTERF1, TMX4, SPPL2A, PEAK3, SP140L, HEG1, ENSG00000272693, AC243960.3,
ENSG00000255508, MYO19, BAG6, UNC13D, SEPTIN9, SPG11, CLK4, FBXL8, SEPTIN12, PPP1R12B, FLI1, ISCA1, COX18, NCAPH, ARHGAP17, COPG2, THNSL1, SRM, NAF1, LOC124900406, AP005432.2, AC010271.2, TNRC6C, RPRD2, XRCC2,
RPL10AP6, TXLNG, TRDMT1, PDCD11, GTF2IRD1P1, AC008764.6, SULF2, ATP9B, NUBPL, MRGPRG-AS1, LRRC74B, DHTKD1, LOC105372703, PHETA1, CES3, GATA6, LNX1-AS2, ENSG00000249406, NUP43, ZNF674-AS1, ENSG00000226445, RSF1, SNORD2, TCTN1, MIR4449,
ZBTB32, BCL7C, SNAP23, MIR27A, MYC, DDO, NELFA, PAFAH1B1, WDR38, TGFBR2, ALS2CL, MIR4441, CISH, TTLL13, LINC00685, CDCA2, NXF1, AL445248.1, DDX42, PARP15, AC127024.2, RHPN1-AS1, ATOX1, ATP2B1-AS1, ENSG00000278918,
YKT6, TRNP1, ZNF8-ERVK3-1, RNU6-858P, SCAF1, OGFRL1, SIX2, FASTKD4, TNS1, AC009961.1, NYAP1, RFWD3, ATP6V0E2, LOC100996792, ACBD5, PKM, COPS8, DLC1, MAP2K1, TRDV3, ENSG00000269473, MRPL20, CTNNB1, MTMR14, CLEC17A,
SPINT1-AS1, BRF2, RBM27-POU4F3, BCRP7, C5orf22, AC074237.1, ENSG00000253269, SPOP, C1GALT1C1, ZNF85, TINF2, PIEZO1, RABL3, C1QL3, SNHG11, RNA5SP44, RN7SL418P, RSPH4A, RPS19BP1, SAFB2, WDR43, SIPA1L1-AS1, ARSG, IL6ST, ARL2BP,
RBSN, KLC4, TEX101, TREX1, EXOC6B, SLC33A1, NUMBL, ENSG00000223804, GALNTL5, KIF9, CXCL3, LOC124904917, SIT1, RNF220, STIL, SLC30A10, IGFBP1, EDNRB, ADGRB2, DTNB, TNIK, ENSG00000283108, PKP3, CXXC4-AS1, ASB1,
E2F4, CLASP2, MIR210, DNAJC21, RGS20, AC083801.2, ADAM29, NOPCHAP1, MAP3K9-DT, SEMA4C, TCFL5, STK35, TMEM198B, RNF157-AS1, SLC27A3, MTPAP, ABCF3, SPHK2, PTMS, MICU3, NSMAF, ENSG00000243680, USP32P1, ENSG00000276991, PERM1,
ARHGAP25, FAM86EP, CORO1C, EGFLAM, RNY4, MIGA2, H2AZ2-DT, CNR2, C3, C19orf44, LSR, HSDL1, MTFR2, TMX2, FKBP3, TIALD, ZNF564, SLC35H1, SARAF, FXYD6-AS1, M1AP, MRTFA, RPN2, LRRC17, ITSN1,
SEPTIN5, UQCC6, GHITM, SNAP25-AS1, MIR188, ZNF556, PPM1N, FLNA, TOMM70, LINC00355, CBFA2T2, ZNF625, RNU6-1262P, LAMTOR5, SLC7A7, ADAT1, HIPK1-AS1, FOXL1, SPIN2B, RIOK1, TM7SF2, RUFY3, SMYD3, DNASE1, KCNAB3,
ENSG00000269038, KLHL24, SPINK4, FBXL20, ENSG00000272853, RAB40B, PSMC3, CUL4A, BLVRB, COXFA4L2, AC009309.1, TRIQK, AL049648.1, ENSG00000250750, SLC39A1, TMEM98, VPS28, RFTN1, ENSG00000277444, KLHL20, THUMPD3, RPS6P16, MTCP1, MIR1228, CCL24,
GPN1, ETV3, MPRIP, AHSA1, ADGRL3, TMEM120B, ARNT, SLC4A7, NFATC3, U2SURP-AS1, FRG1, ENSG00000260233, AXL, DAG1, ICA1, RPL27A, SNAP47, VIPR2, MEGF6, AC112236.2, HGH1, LOC124900311, PLN, PRMT5-DT, CEP350,
R3HDM4, NDFIP2-AS1, NAAA, SLC1A4, ENSG00000261431, ENSG00000267110, OCIAD2, SSR2, CMKLR2, TECPR2, PDK2, RADX, SLC35A1, AC010761.5, SRSF10, AC096920.1, ZNF764, GAR1-DT, ACTN3, ACKR2, PCF11, NDUFB8, PITPNA-AS1, USP36, ZDHHC24,
PITPNM1, ZNF674, ADCY6, TFE3, TMEM69, DAPP1, HFE, SPRR1B, DDX5, B3GALT2, AP001180.2, STRBP, LOC124904669, FBXO30, ENSG00000213783, RAC1, ENSG00000255073, NUB1, ATRAID, GRAMD1B, DMKN, BECN1, MEX3B, ANKRD12, SEC14L1,
TMEM183A, DOT1L, MORC3, UHRF1, RASGRP4, RRP15, OAZ2, ENSG00000283251, MYRF, PRDM2, AL442128.2, RMI2, MIR4526, MYBPHL, GET1, ENSG00000279407, CASKIN2, CFAP92, AC004069.1, MRPL37, HTT, OBI1-AS1, RBL1, SLK, AC005837.4,
BTBD9, SSC4D, ALKBH3, LARP1B, ENSG00000253234, SETD2, ENSG00000268364, VMA12, JPX, TRAPPC2, ZNF252P, MDFI, RARRES2, LOC124900352, AC124067.2, CLVS1, TFAM, PTP4A1, ANXA7, ENSG00000278050, TMEM205, LINC01762, ERN1, CDC5L, CRISPLD2,
LYSMD3, VGF, AC136424.2, KIFC3, CDC42BPG, AL669970.2, ENSG00000233529, CCNI, RFX3, GRHL2-DT, CRACR2B, POLA1, CEMIP2, INTU, RPS16, PPM1J, AL139412.1, STAG3L1, PARP2, INAFM1, DBF4, ENSG00000253567, ZNF543, ZNF718, SPX,
MRPL24, C22orf46P, CDT1, BEND6, ATG5, TOP6BL, AC006538.3, ENSG00000254518, PITPNM2, AL357127.1, ZBTB45, OARD1, MBD6, RTN4, OBSL1, AC004223.2, LOC100506235, RAB5A, PPIP5K2, MYH11, ENSG00000283156, AL033381.1, LINC00681, BBS7-DT, ENSG00000269859,
TTC9-DT, ZNF432, ATOH8, RARS2, TEN1, CRPPA-AS1, P2RX7, LINC01409, KIFBP, TMEM233, PRKD2, HOXC-AS2, HMGCS1, STAG3L3, ZFP62, NCAM1-AS2, XPO1, VPS35L, MIR448, MYH14, SLC38A10, EPPK1, SPATS2L, MTCO3P47, RDM1P5,
ZNF778, PPA1, H2BC17, WASF2, RNA5SP71, IFI27L1, TOR2A, WDFY4, FAN1, STK11, ENSG00000166272, RND1, TMEM123, ZCCHC12, TRIM69, LOC124904542, ADAM22, ARHGEF11, SEC61B, SORT1, LRSAM1, BACH2, SMG1, USP14, ENKUR,
TBX18, SAP30, PRRC2A, EFHC2, GATM, DHRS1, EIF5B, ENSG00000235944, LOC124900193, INO80E, ENSG00000256725, DPY19L1, THUMPD3-AS1, ARL2, ZNF442, MT1F, ENSG00000281010, NDUFB9, ZNF69, RGS10, POLR2L, EIF4G3, RPL9P32, ENSG00000249249, CSNK1D,
LINC02243, ERMARD, HEATR5B, AARD, RNU7-35P, KLHL21, DLG4, ENSG00000230428, P2RY12, KRT18, ENSG00000267662, ENSG00000203709, ERAP1, PRKCB, AHCYL1, DMAP1, MRPS31P5, AC010654.1, N4BP2L1, AKAP13, ABR, TRDJ3, COX5A, DNAAF6, DPH7,
LCN15, AC044784.1, SORBS1, FRRS1, ENSG00000245768, SNRPD1, BAX, SSBP2, RUVBL2, TSHZ1, CTB-1I21.1, ZDHHC13, PLEKHA5, OSGIN1, ARMC8, CPNE7, GRIPAP1, RPS2, LOC101927687, UQCC5, RPSA, TMEM273, DGKE, NUP62, CSNK1G3,
EPHX3, ENSG00000215146, AOPEP, UGT2B7, COLEC11, TMEM125, LINC01825, UBE2R2, MIR3188, UBTD1, FASTKD1, ENSG00000258620, PARP6, TCEANC, HOXB9, ATF7IP, AC010336.1, USP2-AS1, GTF3C5, LOC105371083, PA2G4, PPP1R18, MICOS10, SMC6, CAMKK1,
SNX14, RHBDF2, EXOSC6, CDK18, AC007250.1, ADRA1D, KCTD8, ATP5PD, ZNF681, EFCAB11, ODAD1, ZNF107, CHMP7, MPP7, ISLR2, ZNF251, GNA11, HDAC7, SLC12A7, XAB2, GGA2, COG2, ENSG00000275674, ECD, NBN,
HLA-DPB2, VPS72, ENSG00000256028, PRDX4, ENSG00000258948, WHR1, VMP1, RNU6-617P, YBEY, CLSTN3, NHSL1, EFNA1, BZW1, FMC1, HDAC8, SEZ6, OVOL1, RPS3A, PAK2, HECTD2, NAV1, ARFGAP1, KRTAP10-4, PPP2R5B, TUBB1,
BRSK2, DNAJB5, LOC107986951, FAM13A, PHF5A, RPL12P49, SNAI3-AS1, RPL30, TMEM102, DNAAF1, ZNF839, SLC5A10, ENSG00000166848, SRSF7, IRX5, CCT3, RBCK1, RHEB, HOXA9, HLA-DQB1, RABL2B, AC103952.1, ENSG00000232098, AP2B1, SPC24,
EIF3E, HSPG2, TRAF2, COQ9, DUSP6, LINC02174, MIB1, ENSG00000239899, IGSF9, HSF2, MSI2, RHOG, LOC107984948, CANX, TRIM35, KLHDC10, ENSG00000267990, ZNF189, MGC16275, FEN1, CNTNAP2, OSTN, MIR17HG, ZNF878, ENSG00000216378,
ENSG00000255104, ELOF1, LOC102724479, MYO9B, LLGL2, KSR1, SND1, AC021713.1, RNU6-678P, MASTL, ENSG00000264772, RPL37P1, SEPTIN8, MIR5087, ACTR1B, SLC5A6, NKAP, EVA1C, ENSG00000272273, APBB3, NDUFA6, GIHCG, PMCH, ENSG00000271616, ARL6IP5,
SDE2, AL160290.1, ENSG00000245694, CTB-30L5.1, HAUS4, BCL2L11, VPS35, ELP1, NFS1, NEK6, ENSG00000217078, ZNF226, ENSG00000212127, TPGS1, SYT5, CD37, CIRSR, ZYG11B, ENSG00000258675, MADD, LINC02040, HTR7P1, RECQL5, ORC1, TRMT10A,
UFSP1, SFPQ, HDIP1, ADAD2, TAF12, PRMT2IP, TEP1, FAM76B, SHROOM3, MED16, FBXL14, TJAP1, MARCHF5, MAN2A2, TTL, LTAP1, RARB, METTL2B, POLD2, ENSG00000215067, GGCT, ENSG00000268107, PJA1, SFTA2, CYTH2,
MFSD1, INTS4, RASAL1, TNFRSF19, CCAR1, SLC34A3, ZNF773, EBNA1BP2, SNHG10, HYKK, MIR320A, MIR6089, DYNC2LI1, DDIAS, TM4SF4, AMIGO2, AL450267.1, ENSG00000214145, EFHB, MAP2K2, PKIB, ELAVL4, TTC16, SKIC8, PPP1R11,
MCPH1-DT, ENSG00000223725, CCNA2, CNST, ENSG00000279713, PIGC, DISC1, VTI1A, RRAD, LINC00570, CCDC28A, RBP5, HAUS5-DT, STUB1-DT, MIR4661, ZSWIM3, GPALPP1, CDC20, SOX5, SEC31B, HDAC9, SRGAP1, TMEM156, TPM3, LRIF1,
MAP3K12, CERCAM, KIAA1671, ZNHIT6, PCBD1, TXNRD2, ENSG00000237054, RNU6-993P, ARHGAP4, KIAA0040, ST6GALNAC1, RNF215, TENT5C-DT, HSD11B1L, COP1, NAA20, TNP1, CCZ1P1, STAM, AC087286.1, MBP, TXNDC11, SFXN1, ENSG00000265428, MGST2,
LRP6, CASP9, ZNF728, NR1H3, ATAD2, ENSG00000179082, EPCIP-AS1, SLC44A4, UMAD1, UBC, SPRYD7, CASZ1, ZBTB7C, FAM111A-DT, STRN, CLN3, FZD1, ENSG00000266969, ACOT8, ZNF596, CHD3, COPS7A, CENATAC, SIRT5, SLC15A4,
ZBTB5, KCTD16, WDR90, ANAPC13, THRA, DIPK1A, AC074286.1, IFT27, SOS1, AL133215.3, STX2, USP22, AGO4, TRBV7-4, PTBP1, LINC02985, ZFPL1, TACC3, GREB1L, HECW2, POLR3GL, TCF12, DPPA2, LINC01535, CLIP4,
AL161421.1, LOC101927588, PXYLP1, WWTR1, AC092484.1, CHD4, ZNF460-AS1, ENTPD3-AS1, PRKRA, TMC1, ENSG00000260806, TTLL10, REC114, BMPR2, CA4, MAD1L1, MBD3, TSPYL2, G2E3, RNA5SP60, ENSG00000236062, DCUN1D1, TGOLN2, NKX2-5, ZFP41,
AL139161.1, ZNF217, MCF2L2P1, KLHDC9, ENSG00000225055, AC009093.4, SMAD6, ACTA2-AS1, CCDC9, KPNA1, DMRT2, ATP6V0A2, LOC390332, UNKL-AS1, CACNB3, TTC39C, LHFPL3-AS1, MAP3K9, RPS27, GCSIR, CCP110, MYL6B, ENSG00000226856, PNRC2, DMC1,
FOXJ3, RPS15A, PPP4R3A, TRABD-AS1, MTF2, DICER1-AS1, PAPOLA, BUD13-DT, MIR4479, LOC101928053, SAMD8, ACAN, TMEM253, COA6, RNVU1-22, DLEU2, ZC3H4, SF3B5, KLHL38, PNKP, ANKRD34A, SP6, ZCCHC2, SEC22A, ALDH2,
PSMD11, TBCC, SMARCC1, STX16, ENSG00000182109, XPOTP1, ADAM33, SRSF3, RDH10-AS1, ENSG00000267452, PCSK6-AS1, H2BC15, ERP29, ENSG00000267484, LINC01300, SLC22A11, AL139246.5, SEC11C, ARSK, AIMP1, TMEM53, VWA5B1, RNU6-919P, EPM2AIP1, WNK1,
NEU1, ENSG00000230385, ACOT9, MXD4, DTX1, ENSG00000177337, ACSM1, CCPG1, OVOL1-AS1, TMEM50A, MINAR1, AC007950.2, TRIM41, ARAP2, ZNF225, AAMP, CAAP1, PSD2-AS1, LMAN2, LINC01732, ENSG00000261574, ZNF780A, TFB2M, BCL2L1-AS1, C1orf159,
AC006974.2, ENO3, POLDIP2, PSEN1, P2RY11, AL161668.1, ENSG00000226200, PRDX5, PHKB, GGA3, ENSG00000258038, GPR141, SNHG3, ENSG00000234352, RABGAP1L, MRPL36, AMPH, UNKL, CXorf38, CFB, MCMBP, ALDH1A2, DENND11, AL138895.1, RUNX3,
DEFB123, NKX3-2, ENSG00000279212, LINC03013, SEC31A, AP3B2, FBXO16, TMX2-CTNND1, HNRNPH2, HAMP, KCNK1, SLC10A4, ZNF138, UPK2, ENSG00000253395, ENSG00000272562, ENSG00000176912, SHC1, IGF2BP3, SAXO2, LACTB, MAP7D1, TMED7, COMMD2, LIN28B,
CLIC1, MAGEB2, SEL1L, ENSG00000233008, CT47C1, ENSG00000196605, NHP2, FUCA1, RBM41, ENSG00000258957, SKOR1-AS1, DNAAF2, CDIPTOSP, AC113398.2, MIR6882, UBE2C, KREMEN1, NEDD1, AC004233.2, IMPG1, BORCS5, TMEM8B, CLU, PISD, IFNGR1,
ENSG00000280893, SLC2A5, LOC100422020, LYVE1, CGB1, TRPM7, AP1S3, ENSG00000196951, AXIN2, KDM4B, ATXN7, H3C6, NAP1L1, MXI1, ATR, ISOC2, TTYH3, MME, CDC42, ENSG00000258072, ENSG00000260101, DNAAF19, HSPA1B, C4orf46, ZNF580,
ENSG00000232783, ZNF473, BABAM1, DCPH1, AL031123.2, USP24, NANOGNB, EPB41L1, PPIA, ENOX2, P2RY10, POLR1B, TAF13, APRT, RNU6-67P, EPB41L2, IDH3B, RIN1, AC106864.1, DYNLT1, SHBG, LINC02226, ARRDC3, AC093534.2, ENSG00000231304,
SLC16A3, ENSG00000276805, NUMA1, C1RL, DDI2, PLP1, UPP2, ENSG00000260173, RCAN3, AC011891.2, ENSG00000258728, SSX3, ZNG1A, ENSG00000229989, ENSG00000272647, AL590408.1, PDE4DIPP6, GAL3ST4, ENSG00000264431, TRIM21, MEF2D, ENSG00000269130, COX7CP3, PFN1, SPTBN2,
RN7SKP118, MUL1, OR51B5, KPNA4, ENSG00000278041, C11orf68, TMPRSS4, ENSG00000250299, MIR3181, ENSG00000276494, RNVU1-28, GALNT11, ENDOV, BPTF, PIP5K1C, IK, PALB2, RFC5, SMURF2, RPN1, PSMB7, SELENOI, AUTS2, RRM1, ENSG00000215838,
ASCC2, ENSG00000236519, UBR2, CDK5RAP1, ENSG00000250322, BHLHE40-AS1, PARN, NIPA2P1, MPPE1, INTS6L-AS1, TUBA4A, OTUD6B-AS1, SNORD26, H2AZ1, CORO2A, WRAP53, REXO4, PAK1IP1, RSPH1-DT, ENSG00000248925, ENSG00000230310, TBKBP1, MIR4665, RAB3A, CYP27A1,
MARCHF9, POLM, IRX2, CCNG1, DENND6A-DT, MIR142HG, PLIN3, ELF1, PROSER2-AS1, SLC25A23, DPP3, KAT2B, RBM15-AS1, MMS19, ENSG00000246263, AC093117.1, AL022313.2, ENSG00000200084, CD33, RPS15AP29, RMND5A, LHX2, LINC00491, TMC4, LINC01010,
ENSG00000278962, EPHB2, CORO1A, ENSG00000227706, ENSG00000280400, KTI12, LGI3, KANK3, ZNF250, ZDHHC14, FCGR2A, EXD3, FAM117A, TSEN54, HNRNPH3, FFAR2, R3HDM1, CLCN3, WDR73, SLC19A2, UBR1, MIR4638, ENSG00000267518, SERINC3, JAK3,
CASP8, PHKG2, KCTD9, VEZT, PLEKHH2, SAXO6, ACOX1, MRPS17P1, LCMT1, AC005779.1, ENSG00000283189, ENSG00000120709, ENSG00000272556, RHOV, ENPP3, SMAD7, WDR44, ZNF439, PDCD7, AL358613.2, HNRNPM, LINC00917, AL592295.4, NEAT1, HBD,
SNORD42B, ARHGDIA, MAX, ENSG00000232022, POLR2C, SLC2A9, SLF2, NEK2-DT, LYPLA2, ENSG00000233797, DDX47, RIF1, RRS1-DT, MLF2, KRT18P52, SEMA3F, CSDE1, ZEB2, CHEK2, RAB43, KMT5C, EPS8L1, ZNF616, KCNIP2-AS1, CNKSR3,
PPARD, ENSG00000227773, RNU1-38P, VIM-AS1, SHOC1, AC092720.1, AL023581.1, ZNF90, FRMD4B, MIR4470, HMOX2, ADCY6-DT, CFAP299, APC, ENSG00000261303, LRP8, PAFAH2, BBS7, RMC1, SFT2D1, PSMD14, ENSG00000224032, TK1, HSPBP1, TRIM38,
PSME3IP1, TMEM223, ANKRD36, ZNF845, PEX3, AC124067.4, MAPK1IP1L, LINC02609, SREBF1, HHIP, ENSG00000201581, ENSG00000251357, SYNJ1, TNRC6B, FIZ1, AC044849.1, MIR4727, ENSG00000268744, FAM117B, ENSG00000228242, CD59, SLC6A8, ENSG00000224988, ENSG00000227028, EFNB2,
PPP1R35, MIR3196, ENSG00000278874, ZNF892, ENSG00000267318, CSNK1A1P1, RSRC1, TRGV5, DDX24, GNAS-AS1, CACTIN-AS1, MYH9-DT, YBX1, FOXO1, CEP97, DSE, FLYWCH1, YDJC, RNU2-63P, PLBD2, COQ10A, UBXN7-AS1, RING1, APOOL, USP30,
SIRAL2, ENSG00000213297, CDCA7, KRR1, INSM1, MED25, ENSG00000253181, ALKBH4, TTBK2, AC091185.1, AL390254.1, SALL1, MIRLET7IHG, CBX4, MPPED2, PMVK, EXOC2, TSR1, MAN1B1-DT, SNORA74C-1, FAF1, HS3ST3A1, CHD6, SEH1L, MIR6076,
ENSG00000266865, PDCL3P6, ENSG00000261220, P4HA2, SEMA5B, ZNF3, BCAT2, ACOX2, LINC01775, TMPRSS9, EIF2S1, ARHGAP1, CTTNBP2, FAR2-AS1, ENSG00000228175, ENSG00000245322, SMG1P3, UTRN, DYSF, DHPS, MEIS2, SNRPG, CYTH3, ABCA11P, RACK1,
ERCC3, ENSG00000272888, ZFYVE1, MCRS1, SPSB1, RN7SL329P, POLH, DLG1, ATP5IF1, PRKAG1, C3orf38, ENSG00000254333, BABAM2, ASS1, OSBPL1A, HLA-DRA, KCNB1, TTI2, DCAF4, RN7SKP297, HLA-V, HEPH, VPS13B-DT, RN7SL525P, TCOF1
